Organism: Mus musculus
Source: Gene Ontology annotations
Aspect: molecular function
Evidence codes: IBA biological aspect of ancestor; IEA electronic annotation; IMP mutant phenotype; ISO sequence orthology; ISS sequence or structural similarity

Genes annotated directly (1):
- Pgm3 (phosphoglucomutase 3): enables, IMP PMID:17548465; IEA; ISS; IBA; 1 more

GO term: phosphoacetylglucosamine mutase activity
Catalysis of the reaction: N-acetyl-alpha-D-glucosamine 1-phosphate = N-acetyl-D-glucosamine 6-phosphate.
Identifier: GO:0004610
Parent terms: is a intramolecular phosphotransferase activity
